Joubert syndrome 15
Mus musculus, Alliance of Genome Resources disease annotations

A Joubert syndrome characterized by ataxia, hypotonia, delayed psychomotor development, and variable mental retardation that has material basis in homozygous mutation in the CEP41 gene on chromosome 7q32.

Identifier: DOID:0110984
Synonyms: JBTS15
Parent terms: is a Joubert syndrome; is a digenic disease; is a intellectual disability
Evidence codes: IEA electronic annotation

Associated genes (1):
- Cep41 (centrosomal protein 41): implicated via orthology, IEA based on CEP41 (Hsa)
